# central pontine myelinolysis

Organism: Danio rerio
Source: Alliance of Genome Resources disease annotations
Evidence codes: IEA electronic annotation

A demyelination disease that is characterized by severe damage to the myelin sheath of the pons' nerve cells and has symptom acute paralysis, has symptom dysphagia, and has symptom dysarthria.

Associated genes (3):
- aqp1a.1 (aquaporin 1 (Colton blood group) a, tandem duplicate 1): marker via orthology, IEA based on AQP1 (Hsa)
- aqp1a.2 (aquaporin 1 (Colton blood group) a, tandem duplicate 2): marker via orthology, IEA based on AQP1 (Hsa)
- aqp4 (aquaporin 4): marker via orthology, IEA based on AQP4 (Hsa)

Identifier: DOID:636
Synonyms: central pontine myelinoclasis; extrapontine myelinoclases; extrapontine myelinoclasis; extrapontine myelinolysis; osmotic demyelination syndrome
Parent terms: is a demyelinating disease; is a Metabolic Brain Diseases
